# pulmonary artery disease

Organism: Mus musculus
Source: Rat Genome Database disease ontology annotations
Evidence codes: IMP mutant phenotype

An artery disease that is located in the lungs.

Genes annotated directly (1):
- Gsn (gelsolin): severity, IMP PMID:12654637

Further genes annotated to more specific terms (50):
Sptlc1, Cat, Epo, Hrg, Pros1, Mertk, F5, Serpinf2, Fgg, F2, Mfn2, Nos3, Ccl2, Serpine1, Plau, F13a1, Dnase1l3, Edn1, Tbxa2r, Smarcal1, Htr4, Mmp2, Thbd, Hp, Mmp9,
Cx3cl1, Bhmt, Klkb1, F3, Eif2s3x, Mthfr, Dab2ip, Serpinc1, Kcna1, Fgb, Proc, Ccn2, Tbxas1, Plat, Cx3cr1, Selenon, Nppb, Cftr, Vcam1, Gc, Xdh, Fto, Col4a1, Fga, Mybpc3

Identifier: DOID:60001
Parent terms: is a artery disease; is a lung disease
Child terms with annotated genes: pulmonary embolism (50)
